Curated Gene Ontology annotations of one organism
Evidence codes: ISS sequence or structural similarity

mitochondrial inner membrane (cellular component, GO:0005743)
- MT-CYB (Cytochrome b): located in, ISS

Organism: Artibeus inopinatus
